Gene group: Cyclic nucleotide-activated cation channels (ICNG)
Species: Drosophila melanogaster
Database: FlyBase gene groups
Identifier: FBgg0001286
Parent terms: subgroup of Ligand-gated ion channels (LGIC)
Child terms with annotated genes: Hyperpolarization-activated cyclic nucleotide-gated potassium channels (HCN) (1); Cyclic nucleotide-gated channel subunits (CNG) (4)

Hyperpolarization-activated cyclic nucleotide-gated potassium channels (HCN) (1):
- Ih (I[[h]] channel)

Cyclic nucleotide-gated channel subunits (CNG) (4):
- CngB (Cyclic nucleotide-gated ion channel subunit B)
- Cngl (Cyclic nucleotide-gated ion channel-like)
- CG42260 (uncharacterized protein)
- CngA (Cyclic nucleotide-gated ion channel subunit A)
